CCC5
Homo sapiens, Harmonizome dataset DepMap CRISPR Gene Dependency

Cholangiocarcinoma cell line (Cancer Dependency Map)

Link: https://depmap.org/portal/cell_line/ACH-002647
Set type: cell line
Association: gene-cell line associations by sensitivity of cell line to gene knockdown
Measurement: relative cell proliferation

Genes (1477):
SPOCK3, TM7SF3, ZNF703, TMEM154, AZU1, HERC6, PLAT, PLPBP, TFPI2, NKX6-3, LETM2, PLPP5, GK5, WWOX, CCM2L, PRRG4, LXN, INPP4B, WIF1, ADGRA2, CTSO, GUCY1B1, MOGAT3, PSCA, ANKRD55,
FGL2, FNIP2, SCNN1A, B3GAT1, DNAJC25, ZDHHC12, SP100, IL27RA, ZFP90, ADAMTS15, DYNLT2B, MPND, EMC9, GSTO2, ESRP2, ERLIN2, CIMAP1B, NAT16, PLBD1, PCOLCE, ZNF250, LIMD1, TMEM229A, GPD1L, MTURN,
LGALS8, JAML, PLD4, IRF2BPL, GRIK2, PAFAH1B2, SLC35F1, MAST4, RNF150, GABRD, S100P, PEG10, TNFRSF6B, FAM3D, ETV2, PTGER4, RAB33B, MAGED1, SFRP2, DHRS3, NDUFV3, ENDOD1, NAB2, RIPK2, ELF3,
KLHL17, SLX4IP, GPR157, DENND6B, TMEM238, MCOLN1, C11orf21, CPE, PIGZ, PGLYRP2, BORCS7, CYTH4, NPPA, DAZAP2, RAB11B, ABCC1, IGSF22, PRKAR2B, LRAT, TP53AIP1, DVL3, RGS21, CHN1, ACSS1, NMNAT2,
MSRB2, CREB3, CHADL, FGF11, NSD3, MCF2L2, TNNI2, LONRF3, GASK1B, PPARG, CRY2, SLC67A2, SLC22A2, ZHX2, INO80C, KCTD16, AP3M2, TMEM270, CYP21A2, REX1BD, BCKDK, ZNF597, EPOR, RAI1, DLX5,
TLX1, BOD1, EPS8L2, COX6B2, DEPTOR, RUNDC1, MLF1, CLIC3, EPB41L1, BCAS4, TMIGD2, PSMD10, AMACR, IZUMO4, CLSTN1, C12orf57, PLEKHG1, CDKN1C, SV2C, ITGB7, TMEM215, H4C16, KRTAP12-2, ADAP2, SAMD11,
TXLNG, DPH7, RBM46, TRIM52, TESK1, LAG3, ZSCAN18, CDR2, CARD11, PIGX, GALR3, WHRN, ABHD14A, PITX3, RIGI, ZNF785, CP, JCAD, KLF2, GAREM2, LRRCC1, NSMF, KCNK6, SLPI, HLA-DOB,
MXI1, GOLGA7, ADGRE5, PRR15, CLCN2, TRIM56, PALM, STMN3, ARMS2, FAM110C, OVCA2, MYL3, ZNF69, SIGLEC10, EMX1, P2RX5, CREB3L3, NUDT14, OSCAR, USP11, TCIRG1, JUND, APOL5, PLEKHG6, PRR19,
HOXC8, ALDH2, LRCH4, UPP1, ARVCF, ZNF692, ASL, PPID, C8orf76, ANKRD2, SPATA33, PROCR, STAR, RHBDD2, SNX33, MDK, SNTB2, WWP2, COQ10A, TPGS1, KIAA0232, DSP, HES4, THBS4, S100A6,
FAH, CNN1, PNKD, ZNRF2, ART1, G6PC3, GON7, CHST4, TMED8, CRISP3, C3orf80, TMEM218, HMCES, ACSM4, HGH1, FBXO2, PAQR3, NDUFS6, CACNA1H, MEGF9, RAB26, INSC, TMEM163, OR1C1, MAP1LC3A,
CHRAC1, POPDC3, SMIM17, HGD, RAMP1, EPHB2, SIMC1, KRT2, ZNF496, LIN7A, CDHR5, SAAL1, CBLC, WDR27, TTC38, WBP2NL, ITGA4, GDF11, DOCK4, FOXC2, CELF5, SOAT2, IQCJ, ZNF655, GPR158,
STX1A, BAD, KLLN, AMHR2, ROPN1L, LRRC56, GATD1, LRP4, MPV17, SPACDR, IDH3B, HINT3, SLC12A6, MAGEH1, CYP46A1, LRP1, SERPINE3, PLAU, MEAK7, DPP7, UBFD1, SYCE1L, ATF1, LHCGR, HM13,
SIPA1L3, TCERG1L, RAB11FIP4, C4orf46, KCNQ1, PHRF1, MARCKS, KMT5C, TOP6BL, MRNIP, MLF2, RBKS, LRP11, DCSTAMP, CPZ, APOA5, CCL21, SLC27A5, ALKAL1, IGFLR1, PGAP2, BPIFB6, PFKFB4, TRAT1, IL9R,
DISC1, NDUFA12, SFRP1, EGR3, HHIP, ARV1, RNF26, C14orf180, DOCK6, DLX6, APCS, NT5C, OR2D3, TMEM184C, LRRC73, WDR38, ASB11, PCDHAC1, MGARP, RNF157, CLN3, CD27, SLC14A1, FGF2, TM6SF2,
FBXL7, UPRT, FLOT1, POU5F1, APOC1, ATP6V1C2, CRACR2B, WDR19, NECAP2, ZNF552, SPHK1, IL15, SPAG4, ZP3, APOBR, CD3E, NDUFA7, SAMD5, STX10, KRTAP26-1, PHACTR4, HSPA6, SSNA1, TMEM63A, GIGYF1,
DMD, NEDD4L, FAM76B, DCAF16, EHHADH, MSANTD2, SPRED3, DAND5, NR3C1, IGFBP1, CALCOCO1, PARP10, LRRC10B, EPB41L4A, TLR2, ABTB2, B2M, SMAD1, DYNC1LI1, KCNMB4, PHLDA2, NACAD, RTN3, VAMP8, ASIC4,
CARD19, WRNIP1, TUSC1, NFATC3, FOXD2, TSC22D4, CDK5R1, CLCN1, BCL6B, KIFC2, POU6F1, BPIFB4, MC1R, SNX18, SIRT3, TMEM38A, CELF2, MMP17, LAYN, FAM177A1, CD163L1, ADAMTSL3, GALK1, CCDC185, SLC9C1,
LINGO2, TM6SF1, ADGRE3, DCAF10, STIMATE, RTL10, GORASP2, TSSK6, NLN, C19orf44, NCKIPSD, CDK2AP1, ZNF394, TMPRSS13, MORC4, FAM3B, DNMBP, TCP11L1, CALCB, PGRMC1, RNF128, PHF8, GP1BB, KLHL2, TNC,
UCMA, BSCL2, ABHD1, MADCAM1, SLC26A6, DNAAF2, JPT2, INSYN2B, OR2G6, AK7, SH3BGRL3, GABRE, MSH3, NOX5, KBTBD4, LYL1, LMOD1, ANGPTL7, PLN, RDH5, UBTD2, CIMIP4, APAF1, ENO2, DUSP21,
PHF21B, PSKH1, TMCO4, ACAA1, TMEM151B, SETD7, L3HYPDH, ZNF469, PLK2, NXPH3, OR1L6, ZDHHC2, PCSK4, CEACAM19, FAM219A, MMP26, TBL2, RHOBTB1, RNF167, GORASP1, GPR84, PDE4A, TOR4A, SNAI2, ELL2,
HOXC5, RRBP1, MORN4, ANXA6, METTL27, MPZL3, TMIGD1, OR5H6, TRIM50, ATAD2, EIF2AK3, BAIAP2L1, RBBP8NL, RNF175, NPFF, PCSK1N, HOXB7, NAA16, ENTPD2, TPBGL, PNMA8A, CD38, AKAP14, FAF1, LAIR2,
ACAP1, FREM3, MMP19, ARRDC1, COMTD1, SPN, C11orf68, CASP6, IRS4, SLC34A3, LMAN1L, ASB6, PPP2R5C, NME4, TCF7L1, C9orf85, SSTR1, HROB, THYN1, FBXL12, TAF15, PGBDF, WNT11, HPS5, TMEM205,
CD68, MAP6, FXYD3, CDC42BPB, PPP1R16A, MSRB1, MOB3C, AK9, SLC25A30, TRARG1, FBXL6, NUDT11, TERT, BTNL8, CATSPERE, MYBPC1, GAS1, MGAT3, GPRC5B, RNF222, MAIP1, SAYSD1, IFFO2, LMTK1, SHARPIN,
CHCHD10, LTC4S, GRK7, PNMA1, COPS9, FXYD1, CLCA4, SPATA21, NRARP, ALKBH2, MRC1, NPAS1, CBS, GATA3, ADM2, DIRAS2, TMEM144, EEF1AKMT3, EGR4, C1orf159, DCAF11, PCP4, IQGAP2, IMPG2, ZKSCAN5,
TNFSF13B, PXMP4, DHCR7, TRIM31, TMEM87A, FOXA1, JMY, BID, LETMD1, SLC4A4, VWF, EID2B, UPK2, RMDN3, AGBL2, IRAK2, CTXN1, ERO1B, H2AP, CNPY4, ZNF24, TNRC6A, AK5, GCDH, DYNLT1,
KLK4, CERS1, TSKS, KIF1B, LONRF2, HTRA1, IGF2, LRWD1, VN1R1, H4C3, INKA1, TTC13, ATXN7L1, PPP2R5B, TTC28, RAB3A, MYG1, USP13, LDHD, TF, SERPINF1, ITPKA, IRGQ, APLP1, VPREB3,
CRISPLD2, SOHLH1, CYP27B1, PDK3, SLC16A2, B3GNT7, PLA2G4D, SSR1, CLPS, CCL1, ZNF587B, PLCXD2, ARL14, BRWD3, SFXN5, RBP7, SNX12, NPHP4, POFUT4, CTNNA3, CLIP2, CARD6, FRMD6, MIF, CHST7,
HRH3, PM20D2, IGFALS, FMR1NB, OVOL2, CAV2, LMBR1L, LCN15, RIPK4, CHRND, CFAP96, SCAND3, ABCC8, TLN2, FBXO24, FAM174A, GLI4, SLC17A1, LYZ, H3C10, SPMIP6, LACTB, SLC27A2, PARD6G, LMOD3,
CAMK4, SAPCD2, ALKBH4, NPNT, CIMAP1A, CLMB, SKIDA1, EMP3, TENT5A, SACK1E, SCP2D1, ISG15, ITPRID2, HLF, GRIN2A, SACK1C, PEX14, ECE1, MAST1, MAN2B1, KCTD12, SELENOV, GLMP, UBE2O, HOXB9,
GARRE1, CHURC1, STK32C, NECAB1, MIOX, CA5B, MEX3A, GNMT, HSD17B14, SBK2, NABP2, DUS1L, LRP12, PGM5, TFAP2C, RIMS2, SFXN4, CADM1, FGFBP1, BIK, UCKL1, PEX6, PRXL2C, TNNI3, SETD6,
CASQ1, FBXO39, CDKL1, WBP2, ZNF511, KRT4, RPS6KA5, EMID1, SYTL1, RAPGEF2, ZC2HC1C, PGBD2, TNFRSF14, DUSP1, OR6C4, TSLIG3C, SPATA13, HBEGF, SCO1, KLHL34, GNG4, KCNS1, NRROS, CFAP45, WDR54,
RP2, IRF2BP1, UFSP1, TMEM89, ENTPD8, CDX2, PEX26, INS, FHDC1, ADRA1A, REXO4, KIF25, KCNJ10, PON3, SLC38A12, RNF17, PI4K2B, HELQ, HOXD13, KCNJ8, WFDC9, TP53INP2, INPPL1, ABHD15, H2AZ2,
COL4A6, TGOLN2, TNNC1, CHST13, PLK5, CFAP410, MICB, SV2B, BCL7A, SH3PXD2B, CACNA1I, ZMYM6, RNPEP, KCNMB3, TRIM60, ME3, GPM6B, GCH1, NCAN, GNS, PCK1, HPS1, CIZ1, KCNK7, PWWP3A,
GNB5, VCPKMT, GOLGA7B, CA7, PDE6C, TMEM86B, TRMT61B, PIK3IP1, B4GALNT3, SATB1, C22orf23, DFFB, MS4A6E, BDH2, WDR45, OR13A1, BMAL2, OAZ1, LBH, DAPL1, OAS3, PSMA8, GTSF1, MTFP1, OAZ2,
ZNF672, CCAR2, MCIDAS, B4GALNT4, GJC3, STBD1, EIF4EBP1, GRIN2D, BCDIN3D, RAB4A, BHLHA9, ESRRB, FSTL4, OSBPL8, LZTS1, PKIB, C2orf69, PRSS35, KLHL42, GCAT, ELOVL2, SUGCT, DMKN, XKR7, ANP32E,
SLC25A42, C12orf56, ERCC8, ACKR5, NUP210, ZDHHC18, PRAP1, CA4, NTF3, SLC6A12, FNDC3A, KRTAP22-1, HCN3, ARSI, ETNK2, OFD1, TPSAB1, DTNBP1, ENGASE, SLC2A7, ANPEP, DIPK1B, DUSP22, CRTC3, PACSIN1,
USP20, GALNT12, TRIP10, CNDP1, CSNK1G1, CYBA, CABLES1, MMP11, ASB18, CHST5, TSPAN6, C16orf46, UNKL, KCTD7, SEPTIN2, OAS2, CIROZ, ADAM19, TPH1, SMIM7, KDM5B, SLC15A3, MANSC1, SIRAL1, ZNF503,
TBC1D1, HMGXB4, WDR83OS, ISOC2, ZBTB45, ANKRD16, KIF3C, DOC2A, NCOA3, CARNS1, RNF41, NALCN, COMMD8, RHOB, FBXO22, COMMD6, TAMALIN, DECR2, SPAG7, TYW5, BATF2, RHPN1, MICALL2, OR5P2, TMC2,
KIF13A, DDO, CFAP43, LTB4R, PMS2, S100A4, MYL7, SGCA, SEC14L5, TMC7, SAC3D1, GLI1, CFAP73, TEX264, PTGDR2, HDAC4, EPB41L5, FAM135B, QTRT1, CREG1, PDF, FCGRT, DPF3, ENOSF1, CCDC85B,
SRA1, FER, TATDN2, MRFAP1L1, SLC2A13, PI4K2A, POU4F2, TAS2R8, CAPS, NOCT, INSYN1, OOSP2, PLPP7, RHOU, GPR108, STMN4, NLRP12, TLCD1, AFDN, MREG, SDC3, C21orf58, PNMA5, EPM2AIP1, SLC67A1,
GNAI2, URAD, SLC29A2, NPDC1, OGA, UBXN1, FANCF, CEND1, ZFYVE28, PDGFC, POU5F2, TCN2, HEXD, DRC5, C19orf38, PPIP5K1, EPS8L1, NUDCD2, BAZ1B, TBC1D4, IRAG1, USP38, THAP3, PFKL, EGR2,
KL, NFAM1, TTC9C, CLK4, LAMP3, ZFAND1, ZC3H12A, ZNF227, HNRNPA0, TFDP3, SPMAP2, OR51Q1, VAT1, STX2, PRDM11, MRS2, TAGLN, QRICH1, PLIN3, P3H4, COMMD2, KRT80, DUSP28, PPM1G, CTSA,
KLC3, PFN2, TBC1D12, ERMARD, SIT1, SCN5A, SGCE, CAPN11, PCMT1, MAP3K20, MZF1, RNF141, FUT4, SDHAF1, CEP72, IL17RB, C16orf95, GLB1L2, PTH2, ARMC10, CCDC33, LOXL1, FBXO36, ARSA, MMP10,
CRAT, HCFC1R1, H3C4, WDR6, HNRNPLL, KRTAP1-1, RITA1, HAAO, TAX1BP3, SLC44A4, TM4SF4, MAP3K11, AQP4, EREG, ULBP3, TH, CCDC62, PMP22, IL4, MARCHF9, ST6GALNAC3, UBAP2, CHST3, USF2, MYO1B,
ENKD1, TRPC6, MYEOV, DDB2, CDC25A, B3GNT1, PTTG1IP, FBXL15, ZNF839, MXRA7, VCPIP1, FAM229B, RBL1, ZIC1, POFUT2, PPP1R3E, TMEM239, NUDT19, NEK9, KLHDC3, SFT2D1, ZNF653, MROH6, PPP1R26, FLNB,
HECTD3, MXRA8, STK17A, ARHGEF10L, OR6C70, SIM2, STMND1, MYOZ1, LYVE1, ITGB1, H4C1, OBSL1, GALNS, DUOXA2, ZDHHC24, VAMP4, MGAT2, PRDX2, WBP4, BACE1, FZD9, PAQR9, PRKCH, C16orf89, ZNF214,
TIGD5, LRRC58, ANK3, PATZ1, CENPF, ITIH2, GALM, TJP1, GPR137B, C19orf81, ICMT, C11orf91, PRXL2A, IL22RA2, ZNF70, PARP2, EML2, ASAH2, SGIP1, CGAS, XBP1, FAM174C, BCO1, NOTUM, WFDC12,
SPMIP8, RAB28, VEGFA, RBM23, TOP3B, STAC3, ARPIN, HPS6, MCC, TMEM181, ARL6IP6, NRIP3, HES1, PLEKHG3, NDUFS3, DNASE1, STX11, DPEP1, CAPN1, HEXIM2, FHIP1A, GNAT3, LPIN2, TRIM65, UCK1,
DCHS2, SLC9A5, DEFB116, CA12, SLC2A5, SSPN, SNX7, LDB3, RABL6, PRKAB2, CYS1, CA8, GNPAT, AFMID, HACD1, BORCS8, RXFP3, LMF1, TMSB15A, RSPH9, PDX1, NEURL1B, SPATA20, PPL, MYCBP,
TRIM58, CYP11A1, RASGRP1, GALNT6, ARRDC2, ETFA, ESRRA, NFKBID, PRDX6, JAM3, GMNC, LNPEP, NACC2, SLCO4A1, SLC27A6, ABCA12, CACNB3, PRRC2C, ATG2A, SLC25A33, HOXC10, PIGS, LSP1, ZNF134, SRM,
TECPR1, SCN4B, RDH16, TRIOBP, PROCA1, PPP1R3B, DERA, ZNF668, PZP, BCL2L13, TFAP2A, CPT1A, STXBP2, CAST, FBXO28, INPP5B, FUCA1, ANGPTL1, PNPO, ATP5IF1, INHBE, CABP7, SACK1G, ANKRD24, MSH5,
CYBC1, OTX1, ABHD11, CTH, CLEC11A, SARAF, FABP4, SLC35D2, MASP2, IL15RA, ACY3, UBE2L6, ANKEF1, SAXO5, NODAL, SLC29A1, ATP8B3, PDS5A, NAPRT, NAXE, SPINK8, NOX4, RTL8B, MPIG6B, TTC19,
H4C7, FEZF1, PGLYRP1, CLEC4A, ZNF827, SIGIRR, NEMF, HSD17B11, ACKR3, WNT4, PDE7B, DUSP9, LAMB1, H3C7, SWSAP1, NUDT17, NAGPA, WDR47, ZNF500, FHIP1B, RRP36, MEMO1, ZFHX4, TMEM43, QDPR,
BCL9, MFGE8, SSH3, KRTAP4-8, ZNF185, OTUD1, RHBDF1, PIGY, SPMAP1, CLEC18B, ID3, C1QL1, ITIH6, TRIM61, SIRT5, DIRAS1, H3C2, CTNS, VGF, PCDHB14, BRIP1, COX18, GATAD2A, SH2D3C, RHOJ,
PGLS, TMEM106A, IVL, HEPHL1, THBD, CATIP, APOC4, C1QTNF12, TMEM40, CSKMT, ABHD5, MRM1, MYH14, H1-4, KCNG3, C1RL, RGS11, MLLT6, EDN1, CTNND1, HEXIM1, TMEM214, MAP3K6, GNG10, ABRACL,
KIF2C, DDX4, NDUFAF5, TEAD2, CCR7, ARG2, AKNA, SNX32, BOK, HTRA3, SLC22A3, SAMD15, TRIM4, ABHD4, IER5, HEBP2, DNAJB8, PLA2G2E, ECM1, BEAN1, LAMC2, ASB7, CBLB, APPL2, SAMD8,
RUSF1, PSMC3IP, SLC12A9, ABCB1, PHOX2B, KBTBD8, SLC22A14, GUCD1, H6PD, ZFPM1, KIF1A, BAIAP2L2, MMP24, TMEM134, ZG16B, RMND5A, SETD2, AFAP1L2, FAM180A, MBLAC1, LCN6, TMEM14C, STPG4, TRPM5, PDGFRB,
ARHGAP33, TMEM192, ATP2A3, ZSWIM8, THEM5, MACROH2A2, HNRNPUL2, TEAD3, CASTOR2, OLFML2A, TOMM7, SHISAL1, TCP11, RECQL5, ATG4D, SFTPC, CYB561D1, EGLN3, LCMT2, NFKBIE, DDX60L, ZNF579, ZFAND4, RDH11, TRAK2,
SREBF1, IGFBP3, MAGEB3, FBXW12, ADAMTSL4, PRDM14, NPY5R, HTR3C, VWA2, PRKG2, CIB1, STARD9, SCNM1, TP53BP2, MYO15A, DOCK5, SMIM22, NAA38, FOXS1, NRIP1, PARD3, H2AC8, RGN, GSTM3, ZNF324B,
USP53, PITPNM3
